# toll-like receptor 4 signaling pathway

Organism: Homo sapiens
Source: Gene Ontology annotations
Aspect: biological process
Evidence codes: IBA biological aspect of ancestor; IC inferred by curator; IDA direct assay; IEA electronic annotation; IMP mutant phenotype; ISS sequence or structural similarity

The series of molecular signals initiated by a ligand binding to toll-like receptor 4.

Genes annotated directly (27):
- OAS1 (2'-5'-oligoadenylate synthetase 1): involved in, IMP (occurs in macrophage; part of defense response to virus) PMID:30078389
- TRAF6 (TNF receptor associated factor 6): involved in, IDA PMID:25371197
- RELA (RELA proto-oncogene, NF-kB subunit): involved in, IDA PMID:25355951
- TNIP3 (TNFAIP3 interacting protein 3): involved in, IDA PMID:17088249
- IRAK1 (interleukin 1 receptor associated kinase 1): involved in, IBA
- TICAM2 (TIR domain containing adaptor molecule 2): involved in, IDA PMID:28630139; IDA (part of toll-like receptor 4 signaling pathway) PMID:28630139
- SCIMP (SLP adaptor and CSK interacting membrane protein): involved in, ISS; IEA
- MYD88 (MYD88 innate immune signal transduction adaptor): involved in, IDA PMID:16751103; IBA
- TRIL (TLR4 interactor with leucine rich repeats): involved in, IDA PMID:19710467; IBA
- NFKBIA (NFKB inhibitor alpha): involved in, IDA PMID:7479976
- TRAF3 (TNF receptor associated factor 3): involved in, IDA PMID:18222170
- NMI (N-myc and STAT interactor): involved in, ISS; IEA
- TIRAP (TIR domain containing adaptor protein): involved in, IDA PMID:16751103; IBA
- TBK1 (TANK binding kinase 1): involved in, IDA PMID:28747347
- MAP3K7 (mitogen-activated protein kinase kinase kinase 7): involved in, IDA PMID:25371197
- IRAK4 (interleukin 1 receptor associated kinase 4): involved in, IC PMID:35977521
- IRAK2 (interleukin 1 receptor associated kinase 2): involved in, IDA PMID:17878161
- AP3B1 (adaptor related protein complex 3 subunit beta 1): involved in, IEA
- LY96 (lymphocyte antigen 96): involved in, ISS; IBA; IEA
- TICAM1 (TIR domain containing adaptor molecule 1): involved in, IDA PMID:12471095
- IRF3 (interferon regulatory factor 3): involved in, IDA PMID:25636800
- CD14 (CD14 molecule): involved in, IDA PMID:27986454; IBA
- PIK3AP1 (phosphoinositide-3-kinase adaptor protein 1): involved in, ISS; IEA
- S100A14 (S100 calcium binding protein A14): involved in, IDA PMID:17625598; IBA
- TLR4 (toll like receptor 4): involved in, IDA PMID:10196138; IDA PMID:15618008; IDA PMID:18222170; IBA; 1 more
- ECSIT (ECSIT signaling integrator): involved in, IDA PMID:25371197; IBA
- CHUK (component of inhibitor of nuclear factor kappa B kinase complex): involved in, IDA PMID:26189595

Shown not to apply (1):
- LGALS9 (galectin 9): involved in, IDA PMID:16116184

Further genes annotated to more specific terms (2):
PRKCE, RAB11FIP2

Identifier: GO:0034142
Synonyms: TLR4 signaling pathway; toll-like receptor 4 signalling pathway
Parent terms: is a cell surface toll-like receptor signaling pathway
Child terms with annotated genes: TIRAP-dependent toll-like receptor 4 signaling pathway (1); TRIF-dependent toll-like receptor 4 signaling pathway (2); TRAM-dependent toll-like receptor 4 signaling pathway (3)
